PMC6628314 F1
Homo sapiens, Enrichr library PFOCR Pathways 2023

Study: PMC6628314
Set type: genes read from a pathway figure of a published paper
Resource: https://pfocr.wikipathways.org/

Genes (9):
- PTEN (phosphatase and tensin homolog)
- EGF (epidermal growth factor)
- EGFR (epidermal growth factor receptor)
- NRG4 (neuregulin 4)
- NRG1 (neuregulin 1)
- NRG3 (neuregulin 3)
- NRG2 (neuregulin 2)
- SRC (SRC proto-oncogene, non-receptor tyrosine kinase)
- HBEGF (heparin binding EGF like growth factor)
